Organism: Homo sapiens
Source: Enrichr library Descartes Cell Types and Tissue 2021
Set type: marker genes of a cell type
Resource: https://descartes.brotmanbaty.org/bbi/human-gene-expression-during-development/

Genes (91):
ABCC6P1, AKR7A3, AKR7L, ALB, AMBP, APOB, AQP12A, AQP8, BCL2L15, C12orf71, CBS, CCDC196, CCKAR, CCKBR, CEL, CELA2A, CELA3A, CELA3B, CELP, CLPS, CLPSL1, CNPY1, CPA1, CPA2, CPB1,
CTRB1, CTRB2, CTRC, CUZD1, DPEP1, ERP27, FABP1, FAM87A, FBXO2, FREM2-AS1, GATM, GP2, GSTA1, HMGN1P7, HTR1E, IL17C, IL22RA1, ITIH1, KCNE5, KLB, KLK1, LHB, LINC02905, MEP1A, MT1E,
MT1G, MT1H, MT1HL1, MT1M, MT1X, MT2A, NCCRP1, OPN4, PLA2G1B, PNLIP, PNLIPRP1, PNLIPRP2, POMC, PRR15, PRR35, PRSS1, PRSS16, PRSS3P1, PRSS3P2, PTCHD3, PTF1A, RBPJL, REG1A, REG1B, REG1CP,
REG3G, REG4, RN7SL321P, RNF186, RNU6-776P, RTL1, SEL1L, SERPINI2, SLC16A12, SLC22A31, SLC39A5, SPINK1, SPX, STEAP1, SYCN, TMED11P

Set: Acinar cells in Pancreas
